# M2 macrophage, Lung

Organism: Homo sapiens
Source: CellMarker 2.0
Tissue: Lung
Condition: normal

Marker genes (13):
- TMG2: experiment (PMID 31221805)
- MERTK (MER proto-oncogene, tyrosine kinase): experiment (PMID 30917314)
- FCGR3A (Fc gamma receptor IIIa): reported as CD16; experiment (PMID 30917314)
- CCL18 (C-C motif chemokine ligand 18): experiment (PMID 19357939, 22280057)
- MRC1 (mannose receptor C-type 1): reported as CD206; experiment (PMID 30426475, 31221805, 32802195, 34093869); review (PMID 33763066)
- MSR1 (macrophage scavenger receptor 1): reported as CD204; review (PMID 33763066)
- F80: experiment (PMID 32802195)
- F4: experiment (PMID 32802195)
- Ym1: experiment (PMID 34093869)
- RETNLB (resistin like beta): experiment (PMID 34093869)
- CD68 (CD68 molecule): experiment (PMID 20338029)
- ITGAM (integrin subunit alpha M): experiment (PMID 32802195)
- CD163 (CD163 molecule): experiment (PMID 20338029, 30426475, 30917314); review (PMID 33763066)

Cell Ontology: CL:0000890
Papers: CCL18 production is decreased in alveolar macrophages from cigarette smokers. Inflammation 2009 (PMID 19357939) | The M1 form of tumor-associated macrophages in non-small cell lung cancer is positively associated with survival time. BMC cancer 2010 (PMID 20338029) | Tumor-cell co-culture induced alternative activation of macrophages is modulated by interferons in vitro. Journal of interferon & cytokine research : the official journal of the 2012 (PMID 22280057) | Circulating mir-320a promotes immunosuppressive macrophages M2 phenotype associated with lung cancer risk. International journal of cancer 2019 (PMID 30426475) | Tuberculosis Exacerbates HIV-1 Infection through IL-10/STAT3-Dependent Tunneling Nanotube Formation in Macrophages. Cell reports 2019 (PMID 30917314) | Proliferating SPP1/MERTK-expressing macrophages in idiopathic pulmonary fibrosis. The European respiratory journal 2019 (PMID 31221805) | USP7 targeting modulates anti-tumor immune response by reprogramming Tumor-associated Macrophages in Lung Cancer. Theranostics 2020 (PMID 32802195) | Function of Macrophages in Disease: Current Understanding on Molecular Mechanisms. Frontiers in immunology 2021 (PMID 33763066)
